GO term: smooth muscle cell chemotaxis
Species: Canis lupus familiaris
Database: Gene Ontology annotations
Description: The directed movement of a smooth muscle cell in response to an external stimulus.
Identifier: GO:0071670
Parent terms: is a smooth muscle cell migration; is a cell chemotaxis
Aspect: biological process
Evidence codes: IEA electronic annotation

Genes annotated directly (1):
- PDGFRB (platelet derived growth factor receptor beta): involved in, IEA
